# IMP cyclohydrolase activity

Organism: Xenopus laevis
Source: Gene Ontology annotations
Aspect: molecular function
Evidence codes: IEA electronic annotation

Catalysis of the reaction: IMP + H2O = 5-formamido-1-(5-phosphoribosyl)imidazole-4-carboxamide.

Genes annotated directly (2):
- atic.S (5-aminoimidazole-4-carboxamide ribonucleotide formyltransferase/IMP cyclohydrolase S homeolog): enables, IEA
- atic.L (5-aminoimidazole-4-carboxamide ribonucleotide formyltransferase/IMP cyclohydrolase L homeolog): enables, IEA

Identifier: GO:0003937
Parent terms: is a cyclohydrolase activity
